Organism: Bos taurus
Source: Gene Ontology annotations
Aspect: molecular function
Evidence codes: IBA biological aspect of ancestor; IDA direct assay; IEA electronic annotation; ISS sequence or structural similarity

Genes annotated directly (4):
- ALDH1A1: enables, IEA; ISS
- ALDH9A1: enables, IEA; IBA; ISS
- ALDH2: enables, IDA PMID:1449496; IEA
- ALDH1A3: enables, IEA

GO term: aminobutyraldehyde dehydrogenase (NAD+) activity
Catalysis of the reaction: 4-aminobutanal + NAD+ + H2O = 4-aminobutanoate + NADH + 2 H+.
Identifier: GO:0019145
Parent terms: is a aldehyde dehydrogenase (NAD+) activity
